response to ultrasound
Mus musculus, Gene Ontology annotations

Any process that results in a change in state or activity of a cell or an organism (in terms of movement, secretion, enzyme production, gene expression, etc.) as a result of an ultrasonic stimulus.

Identifier: GO:1990478
Parent terms: is a response to mechanical stimulus
Aspect: biological process
Evidence codes: ISO sequence orthology; ISS sequence or structural similarity

Genes annotated directly (1):
- Kcnk4 (potassium channel, subfamily K, member 4): involved in, ISS; ISO
